intracellular calcium ion homeostasis
Arabidopsis thaliana, Gene Ontology annotations

A homeostatic process involved in the maintenance of a steady state level of calcium ions within a cell.

Identifier: GO:0006874
Synonyms: cellular calcium ion homeostasis
Parent terms: is a intracellular monoatomic cation homeostasis; is a calcium ion homeostasis
Child terms with annotated genes: Golgi calcium ion homeostasis (5); endoplasmic reticulum calcium ion homeostasis (4); regulation of cytosolic calcium ion concentration (7); mitochondrial calcium ion homeostasis (7)
Aspect: biological process
Evidence codes: IBA biological aspect of ancestor; IDA direct assay; IEA electronic annotation; IGI genetic interaction; IMP mutant phenotype; NAS non-traceable author statement

Genes annotated directly (23):
- GLR2.6 (glutamate receptor 2.6): acts upstream of or within, NAS PMID:11379626
- GLR3.3 (glutamate receptor 3.3): acts upstream of or within, NAS PMID:11379626
- GLR3.6 (glutamate receptor 3.6): acts upstream of or within, NAS PMID:11379626
- GLR2.7 (glutamate receptor 2.7): acts upstream of or within, NAS PMID:11379626
- CAX1 (cation exchanger 1): involved in, IMP PMID:12566577; IMP PMID:16055687; IBA; IEA
- GLR5 (glutamate receptor 5): acts upstream of or within, NAS PMID:11379626
- GLR2.3 (glutamate receptor 2.3): acts upstream of or within, NAS PMID:11379626
- GLR2 (glutamate receptor 2): acts upstream of or within, NAS PMID:11379626
- GLR2.4 (glutamate receptor 2.4): acts upstream of or within, NAS PMID:11379626
- GLR2.9 (glutamate receptor 2.9): acts upstream of or within, NAS PMID:11379626
- CAX3 (cation exchanger 3): acts upstream of or within, IGI with CAX1 PMID:16055687 | involved in, IMP PMID:16055687; IBA; IEA
- GLR1.4 (glutamate receptor 1.4): acts upstream of or within, NAS PMID:11379626
- GLR1.1 (glutamate receptor 1.1): acts upstream of or within, NAS PMID:11379626
- GLR3.4 (glutamate receptor 3.4): acts upstream of or within, NAS PMID:11379626
- ATGLR1.2 (Glutamate receptor family protein): acts upstream of or within, NAS PMID:11379626
- GLR2.1 (glutamate receptor 2.1): acts upstream of or within, NAS PMID:11379626
- GLR2.5 (glutamate receptor 2.5): acts upstream of or within, NAS PMID:11379626
- GLR3.5 (glutamate receptor 3.5): acts upstream of or within, NAS PMID:11379626
- GLR2.8 (glutamate receptor 2.8): acts upstream of or within, NAS PMID:11379626
- GLUR2 (glutamate receptor 2): acts upstream of or within, IMP PMID:11158446
- GLR2.2 (glutamate receptor 2.2): acts upstream of or within, NAS PMID:11379626
- CNGC18 (cyclic nucleotide-gated channel 18): acts upstream of or within, IDA PMID:17726111 | involved in, IBA
- GLR1.3 (glutamate receptor 1.3): acts upstream of or within, NAS PMID:11379626

Genes annotated directly: involved in, IBA (35):
AT1G29020, AT1G53210, AT2G34020, AT2G34030, AT3G12030, AT4G31200, AT5G06660, CAX2, CAX4, CAX5, CAX6, CNBT1, CNGC1, CNGC10, CNGC11, CNGC12, CNGC13, CNGC14, CNGC15, CNGC16, CNGC17, CNGC19, CNGC3, CNGC4, CNGC5,
CNGC6, CNGC7, CNGC8, CNGC9, DND1, ECA1, ECA2, ECA3, ECA4, PDR2

Complexes and other annotated entities (3):
- CAX1 homodimer: involved in, IMP PMID:12566577
- CAX1-CAX3 complex: involved in, IMP PMID:16055687
- CAX3 homodimer: involved in, IMP PMID:16055687

Further genes annotated to more specific terms (21):
ACA10, ACA11, ACA4, ACA8, AT1G09575, AT1G25520, AT1G57610, AT1G64150, AT1G68650, AT2G23790, AT4G13590, AT4G24330, AT4G32060, AT4G36820, AT5G36290, AT5G42610, AT5G49945, AT5G66650, CRY1, CRY2, PHYB
